Organism: Homo sapiens
Source: miEAA, HMDD precursor

microRNAs (9):
- hsa-mir-125b-2
- hsa-mir-26b
- hsa-mir-203a
- hsa-mir-125b-1
- hsa-mir-155
- hsa-mir-27b
- hsa-mir-21
- hsa-mir-146a
- hsa-mir-19a

microRNA set: Lichen Planus
